Organism: Gallus gallus
Source: miEAA, miRBase Cluster precursor

microRNAs (3):
gga-let-7a-1, gga-let-7f, gga-let-7d

microRNA set: chr12 6091058 6092606
